Set: CD16+ Monocyte Blood Human
Species: Homo sapiens
Database: Enrichr library CellMarker 2024
Set type: marker genes of a cell type
Resource: http://bio-bigdata.hrbmu.edu.cn/CellMarker/

Genes (10):
CD14, CD36, CD9, CX3CR1, FCGR3A, HES4, ITGB3, LYN, MTSS1, TCF7L2
